Organism: Homo sapiens
Source: Enrichr library Rare Diseases GeneRIF ARCHS4 Predictions
Set type: genes associated with a disease
Resource: https://www.ncbi.nlm.nih.gov/gene/about-generif

Genes (200):
NLRP1, IRF9, KMT2B, TRAF3, NOD2, SF1, MYO9B, ANKRD33B, CD48, MAN2C1, ATP2A3, HLA-B, TRAPPC14, TAP1, ELF4, ARAP1, PPP6R1, LY75, TMC8, CSNK1G2, WDFY4, FBRS, PPP1R9B, ANXA6, ARHGEF2,
CIC, NCF1C, PARP10, CSK, SEMA7A, PTPN6, ARHGEF1, ANO9, RASSF5, CORO1A, TGFB1, KDM6B, DGKQ, CD22, PRKD2, HDAC10, PIK3CD, TNK2, TNIP1, TNFRSF13B, HLA-A, USF2, CTDSP1, HLA-DRB1, ARHGAP30,
CARD11, KCNAB2, RIN3, ANXA11, GPSM3, SH3BP1, RARA, CCDC88C, ZNF865, LGALS9, LENG8, GMIP, ANAPC2, ABTB1, PRKCD, ARHGAP4, DENND1C, KDM4B, XXBAC-BPG246D15.9, SEPTIN9, RFTN1, TMEM259, PPP1R12C, BLK, FAM53B,
ZMIZ2, EHBP1L1, EFHD2, PSD4, CARMIL2, SBNO2, LRP10, PACS1, RUNX3, NADK, ENGASE, SNRNP70, EVL, FCMR, CLASRP, IRF5, RAPGEF1, PBX2, ABHD17A, GNAI2, UBALD2, MLLT6, ADAM8, ABCA7, PRMT2IP,
CYBC1, SUN2, PPM1M, FNBP1, CORO7, CD37, IL4R, NOP53, MINK1, WAS, SMAP2, ARHGAP27, ZDHHC18, LCP1, KHNYN, PIK3R6, NLRC5, ZSWIM8, TMC6, PLCB2, PAX5, IL21R, SASH3, DENND4B, DOCK2,
CD79A, LAPTM5, NBEAL2, THEMIS2, NFKB2, FMNL1, MBD6, GRK2, MGRN1, RASAL3, ALOX5, ACAP1, AKNA, DNM2, UBA7, REXO1, MKNK2, GAK, RASGRP2, WIPF1, TYK2, CCDC88B, TNFRSF14, TLE5, CDC42SE1,
HVCN1, ZNF316, CLEC17A, HLA-C, KDM2A, ARHGAP45, GRK6, EML3, LSP1, CYTH1, NCF1, TEPSIN, LRCH4, VASP, HLA-E, UPF1, RPS6KA1, CIITA, DOK3, MAPK8IP3, NCF1B, PTK2B, ADGRE5, PITPNM1, STAT6,
MOB3A, SIPA1, SBF1, MAP4K1, HCLS1, CAMTA2, PPP1R18, CRTC2, TEP1, DCAF15, RGS14, IQSEC1, CCL22, PPP1R16B, OGFR, HLA-DQB1, TFEB, CD19, SRRM2, ARHGEF18, WDR81, TCIRG1, MYO1G, KLF13, WDTC1

Set: Chromosome 1p36 deletion syndrome
